Relations of Homo sapiens LRMDA in MSigDB transcription factor motif sets, through Pathway Commons

LRMDA has its expression controlled by CBFA2T2; CBFA2T3; CUX1; GFI1; HAND1; HNF1A; IRF7; LEF1; MEIS1; MYOD1; NKX2-1; NR1H4; NR3C1; ONECUT1; PAX6; PAX8; PBX1; POU2F1; POU6F1; RFX1; RUNX1; SOX9; TEF; TFCP2; ZEB1.
LRMDA has its expression controlled by ZHX2.